GO term: mRNA cis splicing, via spliceosome
Species: Saccharomyces cerevisiae S288C
Database: Gene Ontology annotations
Description: The joining together, after removal of an intervening sequence composed of one or more introns, of two segments of the same RNA molecule via spliceosomal catalysis to produce an mRNA composed only of exon sequences that all came from the same primary transcript.
Identifier: GO:0045292
Synonyms: nuclear mRNA cis splicing, via spliceosome
Parent terms: is a mRNA splicing, via spliceosome
Child terms with annotated genes: cis assembly of pre-catalytic spliceosome (1); mRNA 5'-splice site recognition (24)
Aspect: biological process
Evidence codes: IBA biological aspect of ancestor; IDA direct assay; IEA electronic annotation; IMP mutant phenotype

Genes annotated directly (6):
- CBC2 (nuclear cap-binding protein subunit CBC2): involved in, IEA
- CWC2 (active spliceosome conformation promoter CWC2): involved in, IMP PMID:19435883; IDA PMID:22246180
- PRP8 (U4/U6-U5 snRNP complex subunit PRP8): involved in, IBA; IEA
- PRP21 (Prp21p): involved in, IEA; IBA
- URN1 (Urn1p): involved in, IEA
- PRP40 (snoRNA-splicing protein PRP40): involved in, IEA

Genes annotated directly: involved in, IBA (10):
YJU2, SNU66, CWC22, CWC15, AAR2, LOT5, PRP4, HSH155, PRP9, MSL5

Further genes annotated to more specific terms (22):
- YHC1 (Yhc1p)
- SNR7-S (ncRNA)
- SNU71 (Snu71p)
- SNU56 (Snu56p)
- SNR19 (ncRNA)
- MUD1 (Mud1p)
- SMX2 (mRNA splicing protein SMX2)
- SMB1 (mRNA splicing protein SMB1)
- PRP28 (mRNA splicing protein PRP28)
- SME1 (mRNA splicing protein SME1)
- NAM8 (Nam8p)
- SMD1 (mRNA splicing protein SMD1)
- CLF1 (Clf1p)
- PRP42 (mRNA splicing protein PRP42)
- SMX3 (mRNA splicing protein SMX3)
- SNR7-L (ncRNA)
- LUC7 (Luc7p)
- SMD2 (mRNA splicing protein SMD2)
- LSR1 (ncRNA)
- SMD3 (mRNA splicing protein SMD3)
- SNP1 (U1 snRNP complex subunit SNP1)
- PRP39 (Prp39p)
